Abnormal Extracellular Matrix Morphology MP:0013258
Mus musculus, Enrichr library MGI Mammalian Phenotype Level 4 2024

Set type: genes associated with a phenotype
Resource: http://www.informatics.jax.org/

Genes (10):
- Col1a1 (collagen, type I, alpha 1)
- Apmap (adipocyte plasma membrane associated protein)
- Fn1 (fibronectin 1)
- Impg2 (interphotoreceptor matrix proteoglycan 2)
- Flnb (filamin, beta)
- Antxr1 (anthrax toxin receptor 1)
- Setd7 (SET domain containing (lysine methyltransferase) 7)
- Fkbp10 (FK506 binding protein 10)
- Bicd2 (BICD cargo adaptor 2)
- Pxdn (peroxidasin)
